Gene group: Class b scavenger receptors (SCAV-B)
Species: Drosophila melanogaster
Database: FlyBase gene groups
Identifier: FBgg0001719
Parent terms: subgroup of Scavenger receptors (SCAV)

Members (14):
CG10345, CG2736, CG31741, CG3829, CG40006, CG7227, crq, dsb, emp, ninaD, pes, santa-maria, Snmp1, Snmp2
